Organism: Homo sapiens
Source: GeneSigDB
Tissue: Head and Neck Cancer
Study organism: Human
Platform: affy_HG-U95A
Source paper: PMID 12874079, Table3e1

Genes (3):
- COX7A1 (cytochrome c oxidase subunit 7A1)
- CYP2J2 (cytochrome P450 family 2 subfamily J member 2)
- SLC25A4 (solute carrier family 25 member 4)

Signature: HeadandNeck_Sok03_3genes
Table 3e. Gene Descriptions of HNSCCA(head and neck squamous cell carcinomas)-related genes with P<.001 Mitochondrial
